Gene class: Sphingolipid metabolism
Species: Homo sapiens
Database: Human Protein Atlas

Genes (33):
GBA1, PSAP, FA2H, GAL3ST1, B4GALT6, UGT8, PSAPL1, ASAH1, SMPD3, GBA2, ACER3, KDSR, ACER1, TECR, GALC, SMPD2, SPTSSA, SGMS2, UGCG, CERS5, SGPL1, SPTLC1, B4GALNT1, SPTLC3, B4GALT5,
SAMD8, ACER2, ASAH2, ST8SIA1, GM2A, SPTLC2, SPTSSB, SGMS1
